Compound: Canertinib
Species: Homo sapiens
Database: DSigDB
Evidence: kinase inhibitor profiling, LINCS panel

Targets (5):
- GAK (cyclin G associated kinase): 5.4% of control activity at 1uM
- EGFR (epidermal growth factor receptor): 0.0% of control activity at 1uM; 0.1% of control activity at 1uM; 0.3% of control activity at 1uM
- ERBB2 (erb-b2 receptor tyrosine kinase 2): 9.6% of control activity at 1uM
- BLK (BLK proto-oncogene, Src family tyrosine kinase): 10.0% of control activity at 1uM
- ERBB4 (erb-b2 receptor tyrosine kinase 4): 0.8% of control activity at 1uM
